Galactose oxidase, beta-propeller
Homo sapiens, Harmonizome dataset InterPro Predicted Protein Domain Annotations

Link: https://www.ebi.ac.uk/interpro/entry/IPR015916
Set type: protein domain
Association: protein-protein domain associations by sequence similarity to domain signatures
Measurement: association by computational motif search

Genes (27):
KLHL4 KLHL3 HCFC1 KLHL8 KLHL2 IVNS1ABP HCFC2 PHOSPHO2-KLHL23 KLHL28 KLHL35 KEAP1 KLHL21 KLHL36 KLHL24 CCIN KLHL17 KLHL29 KLHL26 KLHL10 KLHL31 KLHL12 KLHL1 KLHL20 KLHL9 KLHL5
KLHL18 KLHL13
